overhydrated hereditary stomatocytosis
Caenorhabditis elegans, Alliance of Genome Resources disease annotations

A macrocytic anemia characterized by macrocytic hemolytic anemia and monovalent cation leak from red blood cells that has material basis in heterozygous mutation in the RHAG gene on chromosome 6p12.3.

Identifier: DOID:0111562
Synonyms: OHS; OHST; potassium-sodium disorder of erythrocyte; Stomatocytosis I
Parent terms: is a autosomal dominant disease; is a macrocytic anemia; is a congenital hemolytic anemia; is a inherited metabolic disorder; is a Acid-Base Imbalance
Evidence codes: IEA electronic annotation

Associated genes (2):
- rhr-2 (Ammonium transporter AmtB-like domain-containing protein): implicated via orthology, IEA based on RHAG (Hsa)
- rhr-1 (Ammonium transporter AmtB-like domain-containing protein): implicated via orthology, IEA based on RHAG (Hsa)
